Organism: Homo sapiens
Source: Harmonizome dataset HMDB Metabolites of Enzymes
Set type: metabolite
Association: protein-metabolite associations by manual literature curation
Measurement: association by literature curation

Genes (34):
- APOA1 (apolipoprotein A1)
- APOA4 (apolipoprotein A4)
- APOA5 (apolipoprotein A5)
- APOB (apolipoprotein B)
- APOC3 (apolipoprotein C3)
- APOE (apolipoprotein E)
- CD36 (CD36 molecule (CD36 blood group))
- CEL (carboxyl ester lipase)
- CES1 (carboxylesterase 1)
- CETP (cholesteryl ester transfer protein)
- CPT1A (carnitine palmitoyltransferase 1A)
- CPT1B (carnitine palmitoyltransferase 1B)
- CPT2 (carnitine palmitoyltransferase 2)
- DGAT1 (diacylglycerol O-acyltransferase 1)
- DGAT2 (diacylglycerol O-acyltransferase 2)
- LIPA (lipase A, lysosomal acid type)
- LIPC (lipase C, hepatic type)
- LIPE (lipase E, hormone sensitive type)
- LIPF (lipase F, gastric type)
- LIPG (lipase G, endothelial type)
- LPL (lipoprotein lipase)
- MGLL (monoglyceride lipase)
- MOGAT1 (monoacylglycerol O-acyltransferase 1)
- MOGAT2 (monoacylglycerol O-acyltransferase 2)
- MOGAT3 (monoacylglycerol O-acyltransferase 3)
- MTTP (microsomal triglyceride transfer protein)
- P4HB (prolyl 4-hydroxylase subunit beta)
- PLB1 (phospholipase B1)
- PNLIP (pancreatic lipase)
- PNLIPRP1 (pancreatic lipase related protein 1)
- PNLIPRP2 (pancreatic lipase related protein 2 (gene/pseudogene))
- PNPLA3 (patatin like domain 3, 1-acylglycerol-3-phosphate O-acyltransferase)
- PNPLA4 (patatin like domain 4, phospholipase and triacylglycerol lipase)
- SLC27A1 (solute carrier family 27 member 1)

Gene list: TG(20:3n6/18:3(9Z,12Z,15Z)/22:5(7Z,10Z,13Z,16Z,19Z))
Link: http://www.hmdb.ca/metabolites/HMDB53938
